GO term: negative regulation of striated muscle contraction
Species: Caenorhabditis elegans
Database: Gene Ontology annotations
Description: Any process that stops, prevents, or reduces the frequency, rate or extent of striated muscle contraction.
Identifier: GO:0045988
Synonyms: down regulation of striated muscle contraction; down-regulation of striated muscle contraction; downregulation of striated muscle contraction
Parent terms: is a regulation of striated muscle contraction; is a negative regulation of muscle contraction
Regulates: negatively regulates striated muscle contraction
Aspect: biological process
Evidence codes: IDA direct assay

Genes annotated directly (1):
- flp-16 (GQTFVRF-amide): involved in, IDA PMID:16187307
